# PD006639

Organism: Homo sapiens
Source: Probes & Drugs

Targets (5):
- CSNK2A2 (casein kinase 2 alpha 2): biochemical pActivity 6.46
- ACK2: biochemical pActivity 6.46
- CSNK2A3 (casein kinase 2 alpha 3): biochemical pActivity 6.46
- CSNK2A1 (casein kinase 2 alpha 1): biochemical pActivity 6.46
- CSNK2B (casein kinase 2 beta): biochemical pActivity 6.46
